Organism: Homo sapiens
Source: Harmonizome dataset CTD Gene-Chemical Interactions
Set type: chemical
Association: gene-chemical associations by manual literature curation
Measurement: association by literature curation

Genes (17):
IL12B, SPHK1, IL2, IL4, IL1B, IL1A, CD86, IL6, PPARG, IFNG, CASP3, SSTR4, IL10, CXCL8, MPO, SAA1, TNF

Gene set: Oxazolone
Link: http://ctdbase.org/detail.go?type=chem&acc=D010081
